Organism: Escherichia coli K-12
Source: Gene Ontology annotations
Aspect: molecular function
Evidence codes: IBA biological aspect of ancestor; IDA direct assay; IEA electronic annotation

Genes annotated directly (3):
- argF: enables, IDA PMID:4558857; IEA; IBA
- argI: enables, IDA PMID:3072022; IDA PMID:4558857; IEA; IBA
- ygeW: enables, IBA

Complexes and other annotated entities (4):
- Ornithine transcarbamoylase complex, argFFF variant: enables, IDA PMID:4558857
- Ornithine transcarbamoylase complex, argFFI variant: enables, IDA PMID:4558857
- Ornithine transcarbamoylase complex, argFII variant: enables, IDA PMID:4558857
- Ornithine transcarbamoylase complex, argIII variant: enables, IDA PMID:4558857

GO term: ornithine carbamoyltransferase activity
Catalysis of the reaction: carbamoyl phosphate + L-ornithine = phosphate + L-citrulline.
Identifier: GO:0004585
Parent terms: is a carboxyl- or carbamoyltransferase activity
